Disease: vestibulocochlear nerve disease
Species: Drosophila melanogaster
Database: Alliance of Genome Resources disease annotations
Description: Pathological processes of the VESTIBULOCOCHLEAR NERVE, including the branches of COCHLEAR NERVE and VESTIBULAR NERVE. Common examples are VESTIBULAR NEURITIS, cochlear neuritis, and ACOUSTIC NEUROMA. Clinical signs are varying degree of HEARING LOSS; VERTIGO; and TINNITUS.
Identifier: DOID:12657
Synonyms: acoustic nerve disease; Acoustic Nerve Disorder; Acoustic Nerve Disorders; Cochlear Nerve Disease; Cochlear Nerve Diseases; Cochlear Nerve Disorder
Parent terms: is a retrocochlear disease; is a cranial nerve disease
Child terms with annotated genes: Cogan syndrome (5); auditory neuropathy and optic atrophy (1); X-linked deafness 5 (1); acoustic neuroma (7)
Evidence codes: IEA electronic annotation

Associated genes (2):
- Octbeta2R (Octopamine beta2 receptor): marker via orthology, IEA based on Adrb2 (Rno)
- Octbeta3R (Octopamine beta3 receptor): marker via orthology, IEA based on Adrb2 (Rno)

Further genes annotated to more specific terms (14):
- AIF (Apoptosis inducing factor)
- btl (breathless)
- Cyp303a1 (Cytochrome P450 303a1)
- dare (defective in the avoidance of repellents)
- Dscam1 (Down syndrome cell adhesion molecule 1)
- Dscam2 (Down syndrome cell adhesion molecule 2)
- Dscam3 (Down syndrome cell adhesion molecule 3)
- Dscam4 (Down syndrome cell adhesion molecule 4)
- htl (heartless)
- Mer (Merlin)
- mfas (midline fasciclin)
- phtm (phantom)
- Snr1 (Snf5-related 1)
- Xpd (Xeroderma pigmentosum D)
